Organism: Homo sapiens
Source: ChEA3, Enrichr query co-occurrence library
Content: the 300 genes that most often appear with the factor in gene lists submitted for enrichment analysis

Co-occurring genes (297):
HOXD3, HOXD8, HOXD9, HOXD10, HOXC4, HOXA5, HOXC6, HOXA9, HOXA3, HOXA7, HOXB6, TINAGL1, HOXC8, HOXA2, HOXA10, HOXD11, HOXB5, HOXA4, HOXB3, HOXB4, HOXC9, HOXB7, HOXD1, HOXB2, HOXC5,
TBX2, HOXB8, HAND2, NR2F2, HOXB9, OSER1, MEIS2, AURKB, PDGFRA, HOXA1, WNT5A, IGFBP5, GATA6, HOXA6, NR2F1, HOXC10, DLEC1, ZEB2, DDR2, CXCL10, PTP4A3, PRRX1, GATA3, TBX15, EBF1,
FOXC2, PAX6, ZIC1, SOX2, PAX3, PPARG, HOXA11, BHLHE40, IGFBP3, MEIS1, TWIST1, FOXF2, PCDHB16, EGR1, OSR2, TBX3, FOS, MSX1, GATA4, COL1A1, FOXC1, NCOA3, LPAR1, ADAM12, HOXD13,
EMX2, KIF26B, IRX3, SLC6A2, SERPINB8, EBF3, CXCL12, TFAP2A, PROX1, CACNA1A, HOOK2, SFRP1, BMP4, MECOM, LEF1, KLF4, TGFBI, WT1, DLX1, THBS1, LOXL2, VSIG2, LPL, SFRP2, SLIT1,
SIX1, ALX4, PENK, NFIB, ZBTB16, C1QTNF1, FZD9, MMP2, CYP1B1, CCN2, GBX2, ATF3, FST, ETS1, ALDH1A2, CELSR1, SHOX2, MSX2, FN1, MAFB, CADPS2, MRTFA, FOXA2, CYP26B1, TCF21,
SOX17, DES, SLIT2, HIC1, PITX1, GDNF, ZIC2, FGFR1, SOX9, LRIG1, EN1, CDH11, HAS2, RUNX2, COL3A1, NFIA, LHX1, TNC, ROBO2, COLEC11, EBF2, HHAT, PITX2, PCDH7, GATA2,
CRABP1, FLI1, PLPPR3, HLX, DLK1, PDZRN3, GSC, SERPINF1, MOCOS, DLX5, PAX9, ID3, COL1A2, ARID4A, POLR2D, ALDH1A3, CDKN1A, IGF2, COL12A1, SMOC2, THBS2, FBN2, PDGFRB, NPPC, CCN1,
CCND1, COL18A1, MEOX1, GDF15, SIM2, TNXB, CHEK2, PCDHGA5, DCN, FOXF1, CPA4, CRABP2, EGR2, MLF2, SALL1, SATB1, EFNA2, LGALS12, FZD2, CXCL14, TFAP2B, EPHA7, COL2A1, RUNX1, COL6A3,
COL4A1, NCAM1, THY1, EFEMP1, KRT19, SNAI2, TBX1, TCF7L2, NELL2, MMP9, LHFPL3, EVX1, LGALSL, FBN1, PAX8, HOXA13, CCL2, SYNPO, DHRS3, ADM, AKAP12, TBX4, FOXA1, MEF2C, VCAN,
EYA1, HOXD12, COL4A2, ZIC4, SOX11, EPAS1, IER3, ONECUT2, TWIST2, ESRRG, NEUROD1, TIMP3, PGF, NTRK2, APCDD1, RUNX1T1, HMGA2, LUM, ETV1, POU3F3, TBX5, WFDC2, CXXC1, HTRA1, EFNB2,
RARB, SULF1, LHX2, COL15A1, IGF1, G0S2, FZD10, IGFBP4, EYA2, BMP7, PRDM16, PTN, MGP, ACTA1, PCOLCE2, PRDM1, NPRL3, ADAMTS1, DMRT2, JUNB, SERPINE2, BGN, FOXQ1, EDNRB, NFIX,
GAS1, GLI2, CDKN2A, EYA4, PHLDA1, OTX1, FLRT2, EPHA3, COL5A1, SPRY1, ZFHX3, IRX5, GPC3, ROBO1, CEBPD, TAL1, H19, CADM1, SERPINE1, MYL9, SPARCL1, TACSTD2

Transcription factor: HOXD4 (homeobox D4)
